microRNA set: GO0046684 response to pyrethroid
Species: Rattus norvegicus
Database: miEAA, miRWalk GO mature

microRNAs (4):
rno-miR-214-3p rno-miR-494-3p rno-miR-223-3p rno-let-7d-5p
